Disease: Localized Epidermolysis Bullosa Simplex 2C
Species: Homo sapiens
Database: Rat Genome Database disease ontology annotations
Description: This is an autosomal dominant skin disorder with intraepidermal blistering after minor trauma mainly restricted to hands and feet beginning in infancy.
Identifier: DOID:9002226
Synonyms: EBS2C; epidermolysis bullosa simplex 2C, Weber-Cockayne type
Parent terms: is a epidermolysis bullosa simplex
Evidence codes: IAGP association of genotype and phenotype

Genes annotated directly (1):
- KRT5 (keratin 5): IAGP from ClinVar; IAGP from OMIM; IAGP from ClinVar PMID:16098032; 1 more
